# ZFP42 (ZFP42 zinc finger protein)

Organism: Homo sapiens
Source: ChEA3 tissue library, adipose
Content: genes co-expressed with the factor in samples of this tissue

Co-expressed genes (300):
ATP10B, ZC3H11D, ADGRF1, AL023806.1, LINC02898, FRK, NEDD4, ANKRD36BP2, RPAP2, PGM5P2, UNC80, RP5-1000K24.2, MAB21L3, IYD, WDPCP, CCDC122, RP11-169L17.3, KYNU, OLA1P3, PDE6A, FAM228B, TMEM212, CCDC125, TBC1D32, HTN1,
SPINK9, RASEF, MCF2L2, MIPOL1, STK33, HELB, C2orf81, HTN3, REL, C4BPB, INTU, SLC27A5, MTRFR, NOPCHAP1, CYB5R5, ZKSCAN3, GADL1, FSIP2, RP11-455G16.1, ASB3, ATP9B, TNFRSF9, SFT2D2, CYP3A5, KPNA5,
CNKSR3, ZNF670-ZNF695, RNFT2, SLC35E3, OPHN1, SULT1B1, KCNJ6, SHISA9, ACBD7, RP11-153M7.3, FAM227A, NCMAP, FTO, C4orf36, TEX9, CFAP97D1, PATE4, RP11-526A4.1, TMEM45A, GSG1, DCDC1, NOS1, OR7D2, CA5A, SH2D3A,
CDC20B, VPS13B, PARP15, C2CD3, ASTN2, GPR82, KIAA1328, BLOC1S6, L2HGDH, GYG2P1, LRRC57, C12orf76, MAS1, CYSLTR1, UTS2B, RP11-231P20.2, MYLK3, SLC6A20, GLB1L3, ZNF665, FAM241A, ZNF713, NPAP1, HTRA4, CCDC30,
PPP5D1P, PEX26, HAMP, AC008072.1, KIAA2012, ALG11, ADAMTSL3, ATXN3, CFAP74, ZNF774, KCNA7, TMEM182, P2RX5-TAX1BP3, AC012513.4, CFAP54, OR7E94P, AGBL1, FUT2, STMND1, TCAF2, KIF6, POU2AF1, LPAL2, ZNF716, TBC1D8B,
SPIRE2, XRCC2, TCF23, ANXA13, CFAP251, ZNF365, ZNF554, BCAS4, ZNF793, SLCO1A2, ADGRD2, ZNF556, ADAM3A, ZNF519, FBXL18, HYKK, MORC4, RP11-10O17.1, RP11-624J6.2, PTGES3L, LIN28A, PACRGL, IDO2, ODF2L, ORC4,
SPC25, DPY19L2P2, ZNF660, WFDC1, ALOX12P2, CYB5R4, AP1S3, SGSM1, XKR9, ACSM2A, WTIP, PCDHA4, ZNF814, UGT1A1, RDH16, OR11A1, DNAH7, HERC2P5, CTB-134H23.3, AKR1B15, AL354828.1, HERC2P8, RPS6KA5, CFAP92, DENND2C,
LRRK1, MTCO1P1, TMEM236, CTCFL, CHRNB4, SLC9A4, SLC13A5, IGHVII-30-43, ANKLE1, GABRB3, RHBG, CYP2B6, ZNF620, SPDYE16, PCDHA9, CCDC150, INO80C, UGT8, ABHD12B, CTD-2311M21.2, OR4A14P, NIBAN3, SFTPB, CDH8, NBPF9,
SLC19A4P, SPTLC3, HRG, TMPRSS11BNL, PCDH11X, RP11-153I24.5, PRR27, RP11-484L7.2, RP11-58E21.1, SLC60A2, PTCHD1, ABI2, ARHGEF9, DAND5, RP11-44D5.1, HHLA1, CEACAM22P, BCL2L14, AC009967.3, PCDH11Y, SEC14L6, AC016712.1, LDHAL6CP, E2F3P2, RNF222,
RP11-566K19.12, MRLN, LGSN, HYPK, MBD5, ST8SIA5, ZNF562, ACSM2B, NWD1, HHLA2, CEACAM8, CRX, CTD-2542C24.2, MTND5P32, SULT2A1, MTND5P35, SCD5, SLFN12L, KIR3DX1, SPIB, PRDM7, UPB1, SLC28A2, MYT1L, LRRC74B,
GNRHR2, ORAI2, ZNF445, CASP14, SLC26A8, FLACC1, CA6, C12orf60, MROH7, TERB1, MOBP, UGT3A1, EPPIN, CTD-2521M24.4, CYP4F8, ADGRG4, TMEM52B, ADAM29, ACOXL, CDKL5, WDR72, AMD1P4, MORN3, SKINT1L, C5AR2,
TSPAN10, GOSR1, BEST3, EYS, MAST1, AC110926.4, RP11-124L9.2, GNG4, GFI1B, AGBL4, HTR1D, PRR19, PCDHB11, TFPI, NADSYN1, FAM47E, ZNF470, SNTN, PDE4C, ABCC13, LRTOMT, CLNK, ACKR2, FAR2P1, RPS6P20
